Homocysteine
Homo sapiens, Enrichr library PhenGenI Association 2021

Set type: genes mapped to variants associated with a trait
Resource: https://www.ncbi.nlm.nih.gov/gap/phegeni

Genes (70):
ABCA4, AJAP1, ALDH1L1-AS2, ARHGAP24, ASIC2, C1orf167, CBS, CCND2, CD2AP, CHMP1A, CLCN6, COLEC12, CPS1, CSMD1, CUBN, DCBLD2, DCHS2, DPEP1, EEF1A1P42, EYA1, FANCA, FGF21, FUT1, GABBR2, GTPBP10,
HNF1A-AS1, HSPA8P5, HTR1E, IGSF21, KCNIP1, KCNMB1, LACTB2, LACTB2-AS1, LINC00539, LINC00898, LINC01134, LOC102724659, MBD2, MIPEPP3, MIR3201, MIR548G, MMUT, MTHFR, MTND4P3, MTR, NDUFA5P9, NOX4, NPPB, NRXN3, NTN1,
OTUD4P1, PRDX1, PRKCE, PSPH, PVT1, RNU5E-1, RPL12P33, RPL13AP10, RPL18P7, RPL29P32, RPL31P26, SEMA5A, SFRP2, SLC17A3, STAG3L4, STEAP2-AS1, SYT6, TRDMT1, TRPS1, XKR9
